Organism: Homo sapiens
Source: Enrichr library lncHUB lncRNA Co-Expression
Set type: genes whose expression correlates most with the named gene across public RNA-seq samples
Resource: https://amp.pharm.mssm.edu/lnchub/

Genes (100):
- ABCB8 (ATP binding cassette subfamily B member 8)
- ACSBG1 (acyl-CoA synthetase bubblegum family member 1)
- ACYP2 (acylphosphatase 2)
- ADRA1D (adrenoceptor alpha 1D)
- AHCYL2 (adenosylhomocysteinase like 2)
- ATP6V1F (ATPase H+ transporting V1 subunit F)
- B4GAT1 (beta-1,4-glucuronyltransferase 1)
- BEND6 (BEN domain containing 6)
- BMERB1 (bMERB domain containing 1)
- CALU (calumenin)
- CAMK2B (calcium/calmodulin dependent protein kinase II beta)
- CCDC136 (coiled-coil domain containing 136)
- CDH4 (cadherin 4)
- CDK5 (cyclin dependent kinase 5)
- CDK5R2 (cyclin dependent kinase 5 regulatory subunit 2)
- CEP41 (centrosomal protein 41)
- CLIP3 (CAP-Gly domain containing linker protein 3)
- CNIH3 (cornichon family AMPA receptor auxiliary protein 3)
- COPS8 (COP9 signalosome subunit 8)
- DBI (diazepam binding inhibitor, acyl-CoA binding protein)
- DIRAS1 (DIRAS family GTPase 1)
- DNAJC18 (DnaJ heat shock protein family (Hsp40) member C18)
- DPP6 (dipeptidyl peptidase like 6)
- ELMOD1 (ELMO domain containing 1)
- FASTK (Fas activated serine/threonine kinase)
- FJX1 (four-jointed box kinase 1)
- GALR1 (galanin receptor 1)
- GNG7 (G protein subunit gamma 7)
- IDS (iduronate 2-sulfatase)
- INKA2 (inka box actin regulator 2)
- JAZF1 (JAZF zinc finger 1)
- KCNH2 (potassium voltage-gated channel subfamily H member 2)
- KCNIP1 (potassium voltage-gated channel interacting protein 1)
- KCP (kielin cysteine rich BMP regulator)
- KLHDC10 (kelch domain containing 10)
- KLHL4 (kelch like family member 4)
- LMO2 (LIM domain only 2)
- MAP6 (microtubule associated protein 6)
- NLGN3 (neuroligin 3)
- NLGN4Y (neuroligin 4 Y-linked)
- OPN1SW (opsin 1, short wave sensitive)
- PCDHGA1 (protocadherin gamma subfamily A, 1)
- PCDHGA10 (protocadherin gamma subfamily A, 10)
- PCDHGA11 (protocadherin gamma subfamily A, 11)
- PCDHGA12 (protocadherin gamma subfamily A, 12)
- PCDHGA2 (protocadherin gamma subfamily A, 2)
- PCDHGA3 (protocadherin gamma subfamily A, 3)
- PCDHGA4 (protocadherin gamma subfamily A, 4)
- PCDHGA5 (protocadherin gamma subfamily A, 5)
- PCDHGA6 (protocadherin gamma subfamily A, 6)
- PCDHGA7 (protocadherin gamma subfamily A, 7)
- PCDHGA8 (protocadherin gamma subfamily A, 8)
- PCDHGA9 (protocadherin gamma subfamily A, 9)
- PCDHGB1 (protocadherin gamma subfamily B, 1)
- PCDHGB2 (protocadherin gamma subfamily B, 2)
- PCDHGB3 (protocadherin gamma subfamily B, 3)
- PCDHGB4 (protocadherin gamma subfamily B, 4)
- PCDHGB5 (protocadherin gamma subfamily B, 5)
- PCDHGB6 (protocadherin gamma subfamily B, 6)
- PCDHGB7 (protocadherin gamma subfamily B, 7)
- PCDHGC3 (protocadherin gamma subfamily C, 3)
- PCDHGC4 (protocadherin gamma subfamily C, 4)
- PCDHGC5 (protocadherin gamma subfamily C, 5)
- PHF19 (PHD finger protein 19)
- PNMA2 (PNMA family member 2)
- PNMA8C (PNMA family member 8C)
- PPP2R2B (protein phosphatase 2 regulatory subunit Bbeta)
- PTPRA (protein tyrosine phosphatase receptor type A)
- RGS6 (regulator of G protein signaling 6)
- RNF180 (ring finger protein 180)
- RPH3A (rabphilin 3A)
- SGTB (small glutamine rich tetratricopeptide repeat co-chaperone beta)
- SLC10A4 (solute carrier family 10 member 4)
- SLC35F1 (solute carrier family 35 member F1)
- SLC35G2 (solute carrier family 35 member G2)
- SLC4A2 (solute carrier family 4 member 2)
- SLC4A3 (solute carrier family 4 member 3)
- SLITRK3 (SLIT and NTRK like family member 3)
- SMKR1 (small lysine rich protein 1)
- SMO (smoothened, frizzled class receptor)
- SPATA6 (spermatogenesis associated 6)
- SSMEM1 (serine rich single-pass membrane protein 1)
- SV2A (synaptic vesicle glycoprotein 2A)
- TCEAL7 (transcription elongation factor A like 7)
- TMEM209 (transmembrane protein 209)
- TMOD1 (tropomodulin 1)
- TMUB1 (transmembrane and ubiquitin like domain containing 1)
- TNPO3 (transportin 3)
- TRIL (TLR4 interactor with leucine rich repeats)
- TRIM9 (tripartite motif containing 9)
- TSPAN33 (tetraspanin 33)
- TSTD2 (thiosulfate sulfurtransferase like domain containing 2)
- TSTD3P (thiosulfate sulfurtransferase like domain containing 3, pseudogene)
- UBE2H (ubiquitin conjugating enzyme E2 H)
- UBL4B (ubiquitin like 4B)
- ZC3HC1 (zinc finger C3HC-type containing 1)
- ZDHHC14 (zDHHC palmitoyltransferase 14)
- ZNF470 (zinc finger protein 470)
- ZNF583 (zinc finger protein 583)
- ZNF835 (zinc finger protein 835)

Gene list: JAZF1-AS1
